oxygen binding
Mus musculus, Gene Ontology annotations

Binding to oxygen (O2).

Identifier: GO:0019825
Parent terms: is a small molecule binding
Aspect: molecular function
Evidence codes: IBA biological aspect of ancestor; IDA direct assay; IEA electronic annotation; IMP mutant phenotype; ISO sequence orthology; ISS sequence or structural similarity; NAS non-traceable author statement

Genes annotated directly (5):
- Ngb (neuroglobin): enables, IDA PMID:11029004; IEA; IBA; ISO
- Sod2 (superoxide dismutase 2, mitochondrial): enables, ISO; IEA
- Hbb-b1 (hemoglobin, beta adult major chain): contributes to, ISO | enables, IEA; ISO
- Hbb-b2 (hemoglobin, beta adult minor chain): contributes to, ISO | enables, IMP (occurs in erythrocyte) PMID:21281810; IEA; ISO
- Alb (albumin): contributes to, ISS; IEA; ISO

Genes annotated directly: enables, ISO (4):
Ido1 Haao Tdo2 Th

Genes annotated directly: enables, IEA; ISO (4):
- Cbs (cystathionine beta-synthase)
- Cygb (cytoglobin)
- Hbb-bh2 (hemoglobin beta, bh2)
- Mb (myoglobin)

Genes annotated directly: enables, IEA (8):
Adgb, Cyp2f2, Hba-a1, Hba-x, Hbb-bh1, Hbb-y, Hbq1a, Hbq1b

Complexes and other annotated entities (2):
- Embryonic hemoglobin complex: enables, NAS PMID:7008862
- Early embryonic hemoglobin complex: enables, NAS PMID:7008862
